doxorubicin
Homo sapiens, DSigDB

Evidence: approved drug, PubChem bioassay activity

Targets (20):
- CASP1 (caspase 1): IC50 12.192 uM
- CHRM1 (cholinergic receptor muscarinic 1): IC50 15.336 uM
- STK33 (serine/threonine kinase 33)
- FYN (FYN proto-oncogene, Src family tyrosine kinase): IC50 5.147 uM
- DHCR7 (7-dehydrocholesterol reductase): IC50 0.15 uM; IC50 0.2 uM; IC50 0.3 uM; IC50 10.0 uM
- BCL2L1 (BCL2 like 1): GI50 24.0 uM
- ABCC3 (ATP binding cassette subfamily C member 3)
- TOP1 (DNA topoisomerase I): IC50 20.0 uM
- TOP2B (DNA topoisomerase II beta)
- ERBB2 (erb-b2 receptor tyrosine kinase 2): IC50 2.485 uM
- LCK (LCK proto-oncogene, Src family tyrosine kinase): IC50 31.913 uM
- POLK (DNA polymerase kappa): Potency 26.6795 uM
- CYP2D6 (cytochrome P450 family 2 subfamily D member 6 (gene/pseudogene))
- TOP2A (DNA topoisomerase II alpha): IC50 1.0 uM
- CYP1A2 (cytochrome P450 family 1 subfamily A member 2)
- SLCO1B3 (solute carrier organic anion transporter family member 1B3): IC50 41.0 uM
- CYP2C19 (cytochrome P450 family 2 subfamily C member 19)
- BCL2 (BCL2 apoptosis regulator): GI50 26.0 uM
- EBP (EBP cholestenol delta-isomerase): IC50 0.15 uM; IC50 0.2 uM; IC50 0.3 uM; IC50 10.0 uM
- CYP2C9 (cytochrome P450 family 2 subfamily C member 9)
